# slc26a6

Organism: Homo sapiens
Source: Harmonizome dataset GeneRIF Biological Term Annotations
Set type: biological term
Association: gene-biological term associations from literature-supported statements describing functions of genes
Measurement: association by literature curation

solute carrier family 26 (anion exchanger), member 6. This gene belongs to the solute carrier 26 family, whose members encode anion transporter proteins. This particular family member encodes a protein involved in transporting chloride, oxalate, sulfate and bicarbonate. Alternatively spliced transcript variants encoding distinct isoforms have been described. [provided by RefSeq, Aug 2013] (NCBI Entrez Gene Database, 65010)

Genes (14):
CA14, CA2, CA4, IFNG, IRF1, PRKCD, SLC26A1, SLC26A6, SLC26A7, SLC36A3, SLC4A4, SLC9A2, SLC9A3, SLC9A8
